Organism: Homo sapiens
Source: Enrichr library Jensen COMPARTMENTS
Set type: proteins located in a subcellular compartment
Resource: http://compartments.jensenlab.org/

Genes (22):
- SMARCC2 (SWI/SNF related BAF chromatin remodeling complex subunit C2)
- SMARCA4 (SWI/SNF related BAF chromatin remodeling complex subunit ATPase 4)
- SMARCA2 (SWI/SNF related BAF chromatin remodeling complex subunit ATPase 2)
- SS18 (SS18 subunit of BAF chromatin remodeling complex)
- RB1 (RB transcriptional corepressor 1)
- NCR1 (natural cytotoxicity triggering receptor 1)
- SMARCD2 (SWI/SNF related BAF chromatin remodeling complex subunit D2)
- BRD7 (bromodomain containing 7)
- SS18L1 (SS18L1 subunit of BAF chromatin remodeling complex)
- SMARCB1 (SWI/SNF related BAF chromatin remodeling complex subunit B1)
- SMARCC1 (SWI/SNF related BAF chromatin remodeling complex subunit C1)
- ARID1A (AT-rich interaction domain 1A)
- SMARCD1 (SWI/SNF related BAF chromatin remodeling complex subunit D1)
- ARID1B (AT-rich interaction domain 1B)
- ACTL6A (actin like 6A)
- SMARCD3 (SWI/SNF related BAF chromatin remodeling complex subunit D3)
- DPF3 (double PHD fingers 3)
- DPF1 (double PHD fingers 1)
- ARID2 (AT-rich interaction domain 2)
- SMARCE1 (SWI/SNF related BAF chromatin remodeling complex subunit E1)
- ACTL6B (actin like 6B)
- PBRM1 (polybromo 1)

Gene set: BAF-type complex
